# regulation of cell population proliferation

Organism: Homo sapiens
Source: Harmonizome dataset GO Biological Process Annotations 2025
Set type: biological process
Association: gene-biological process associations from curated gene annotations
Measurement: association by literature curation

Genes (770):
ABI1, ACE2, ACER2, ACER3, ACTL6A, ACTL6B, ACVRL1, ADAM10, ADAM17, ADAMTS1, ADAMTS8, ADARB1, ADGRB1, ADGRG1, ADORA3, ADRA1A, ADRA1D, ADRA2A, AGO3, AGTR1, AGXT, AIF1, AKR1C2, AKR1C3, ALDH1A2,
ALK, ALOX15B, AMBN, AMELX, ANHX, APP, AQP11, AREG, ARHGEF2, ARID2, ASH2L, ATF5, ATG101, ATG13, ATP8A2, AVPR1B, AVPR2, AZGP1, BAMBI, BCAR3, BCL2, BCL6, BCL6B, BCL7A, BCL7B,
BCL7C, BEX4, BICRA, BICRAL, BIRC2, BIRC5, BIRC6, BIRC7, BLOC1S2, BMP2, BMP4, BMP5, BMP6, BMPR1A, BMPR2, BNC1, BNIPL, BOK, BRD9, BRICD5, BTC, BTG1, BTG2, BTG3, BTG4,
C1orf56, CACUL1, CADM4, CALR, CAPN1, CAPNS1, CBFA2T3, CCAR1, CCDC117, CCDC88A, CCKBR, CCL14, CCL23, CCL3L1, CCM2, CCN6, CCND2, CCPG1, CD200, CD33, CD47, CD86, CDC25B, CDC6, CDC7,
CDC73, CDCA7, CDCA7L, CDH13, CDK10, CDK2, CDK4, CDK6, CDKN1B, CDKN2A, CDKN2B, CDKN2C, CDKN2D, CDKN3, CDPF1, CEACAM6, CEBPA, CELF1, CEP131, CEP43, CER1, CGREF1, CGRRF1, CHD6, CHERP,
CHGA, CHP2, CHRFAM7A, CHRM1, CHRNA10, CIB1, CLCF1, CLDN19, CLDN3, CLDN5, CLEC11A, CLEC7A, CLMN, CLU, CNBP, CNOT6, CNOT6L, CNOT7, CNOT8, CNTFR, COL18A1, COL4A3, COPS8, COPS9, COX17,
CPAMD8, CR1, CREB3L4, CRIPTO3, CRKL, CRLF1, CRLF2, CSF1, CSF1R, CSF2, CSF2RA, CSF3, CSF3R, CSNK2A2, CSNK2A3, CSNK2B, CTBP1, CTBP2, CTCF, CTF1, CTNNB1, CTSH, CUL3, CX3CL1, CXCL1,
CXCL10, CXCL11, CXCL5, CXCL8, CXCL9, CXCR2, CXCR3, CYP1B1, CYP27B1, DAB2IP, DBF4B, DDAH1, DDRGK1, DERL2, DHPS, DHRS2, DIS3L2, DLC1, DLG5, DLL1, DLL4, DNAJA2, DNAJA3, DNAJB2, DPP4,
DRC4, DRD2, DUX4, DVL2, DYNAP, EAPP, ECRG4, EDN1, EDN2, EDN3, EEF1E1, EFNB2, EGF, EGFR, EGR4, EID2, EIF2AK2, EMILIN1, EMILIN2, EMP2, ENG, ENPP7, EPCAM, EPGN, EPHA1,
EPHA4, EPOR, EPX, ERBB3, ERBB4, EREG, ERLN, ESM1, ETS1, EZH2, F2R, FABP3, FABP6, FABP7, FASTKD4, FBXO5, FER, FES, FGF1, FGF10, FGF13, FGF16, FGF17, FGF18, FGF19,
FGF20, FGF21, FGF22, FGF23, FGF3, FGF4, FGF5, FGF6, FGF7, FGF8, FGF9, FGFBP1, FGFR1, FGFR2, FGFR3, FGFR4, FKTN, FLT1, FLT3, FLT3LG, FLT4, FN1, FOLR2, FOSL1, FOXM1,
FOXO4, FOXP3, FRZB, FSHB, FTH1, FTMT, FUT3, FUZ, FXN, FYRD1, GAB2, GAREM1, GATA3, GCNT2, GDF9, GDNF, GHR, GHRH, GHRHR, GHRL, GID8, GKN1, GKN2, GLI1, GLMN,
GLP2R, GML, GNAI2, GNL3, GPER1, GPLD1, GPNMB, GREM1, GRK5, GSDME, GTPBP4, H2AC4, H2AC6, HAS2, HBEGF, HCK, HCLS1, HDAC1, HDAC2, HDAC4, HES5, HGS, HHEX, HILPDA, HMGA1,
HMGB2, HMGN5, HNF1A, HOXC10, HP1BP3, HRAS, HSPA1A, HSPA1B, HTR1A, HTR2B, IAPP, ID2, IER5, IFI35, IFIT3, IFITM1, IFNG, IFNK, IFNL1, IFNLR1, IGF1, IGF1R, IGF2, IGFBP3, IGFBP6,
IGFBP7, IL10, IL11, IL11RA, IL12RB1, IL12RB2, IL13RA2, IL15, IL1A, IL1B, IL2, IL21, IL23R, IL3, IL31RA, IL34, IL3RA, IL4, IL5RA, IL6, IL6R, IL6ST, IL7, IL7R, IL9,
IL9R, INCA1, ING1, ING4, ING5, INHA, INHBA, INS, INSM1, INSR, IRF1, IRF6, IRS1, IRS2, ITGA1, ITGAV, ITGAX, ITGB1BP1, JAG1, JAG2, JAK2, JUN, JUND, JUP, KANK2,
KAT2B, KCNH1, KDM4C, KDR, KIF14, KIF20B, KIT, KITLG, KLF10, KLF11, KLHL41, KMT2D, KRT6A, KSR1, LACRT, LAMC2, LDOC1, LEPROT, LGMN, LIF, LIFR, LIMS1, LMNA, LOC102724023, LRP5,
LTK, LYN, MAGI1, MAGI2, MAP2K1, MAPK15, MARCHF7, MATK, MAZ, MDM2, MDM4, MEAK7, MEIS1, MEIS2, MEIS3, MELTF, MEN1, MINAR1, MLXIPL, MMRN2, MPP3, MST1R, MVD, MYC, MYO16,
MYOCD, MYOG, MZB1, NACC1, NACC2, NAMPT, NANOGP8, NANOS3, NAP1L1, NCCRP1, NCK2, NEURL1, NF2, NGF, NHERF1, NIBAN2, NKX2-5, NKX2-6, NKX3-1, NME1, NMI, NOP2, NOTCH1, NOX1, NOX4,
NPM1, NPRL3, NR4A3, NRG1, NTF3, NTRK1, NTRK2, NTRK3, NUAK1, NUDT6, NUP62, NUPR1, NUPR2, OPRM1, OSMR, OSR2, P3H1, P3H2, P3H3, PBRM1, PDCD10, PDF, PDGFA, PDGFB, PDGFC,
PDGFD, PDGFRA, PDGFRB, PDPN, PDS5B, PF4, PGAP1, PGF, PHB1, PHF14, PHIP, PIAS1, PIM2, PINX1, PITX2, PKHD1, PKN1, PLA2G1B, PLAAT4, PLG, PLPP1, PML, PODN, POTEF, POU1F1,
POU3F2, POU3F3, PPM1D, PPP1R9B, PPP2R5C, PPP3CA, PRAME, PRC1, PRDX3, PRKD2, PRKDC, PRKRA, PRLR, PRMT1, PROC, PROX1, PRTN3, PTEN, PTGFR, PTHLH, PTK2, PTK2B, PTN, PTPN14, PTPN2,
PTPN6, PTPRJ, PTPRK, PTPRU, RAB25, RAB33B, RAPGEF2, RARA, RARG, RB1CC1, RBBP4, RBFOX2, RBM38, RBM5, REG1A, REG1B, REG3A, REG3G, RELA, RERG, REST, RGCC, RHOA, RHOG, RNASE3,
RNASEH2A, RNF126, RNF139, RNF187, RNF41, RPL23, RPRD1B, RPS15A, RPS4X, RPS6, RPS6KA2, RPS9, RTKN2, RUNX1, S100A11, S100A9, S100B, S1PR2, S1PR3, SAPCD2, SAV1, SCGB3A1, SCIN, SCX, SDCBP,
SERPINB3, SERTAD1, SETD4, SFRP1, SFRP2, SFRP4, SFRP5, SGK1, SGK3, SH2B3, SH3BP4, SHANK2, SHC1, SHCBP1, SHH, SINHCAF, SIRPG, SIRT1, SIX1, SIX3, SIX4, SKI, SLAMF1, SLC25A33, SLC25A5,
SLC35F6, SLC48A1, SLURP1, SMAD3, SMAD6, SMARCA2, SMARCA4, SMARCC1, SMARCD1, SMIM22, SMYD2, SOD2, SOS1, SOX4, SOX9, SPDYA, SPEG, SPIN4, SQLE, SRPK2, SS18, SSR1, SST, ST18, STAMBP,
STAT1, STAT2, STAT3, STAT4, STAT5A, STAT5B, STAT6, STK11, STRN, STX3, STX4, SULT2B1, TAF6, TBC1D8, TBX1, TBX3, TBX5, TCF7L2, TCFL5, TCIRG1, TENM1, TENT5B, TES, TESC, TFAP2A,
TFAP2B, TFAP2C, TFAP2D, TFAP2E, TFAP4, TFRC, TGFA, TGFB1, TGFB1I1, TGFB2, TGFB3, TGFBR1, TGFBR2, THAP12, THBS1, THPO, TIAL1, TIAM1, TIMELESS, TIMP1, TIPIN, TJP1, TMEM115, TMEM127, TMEM196,
TMEM250, TMIGD1, TMIGD3, TNFRSF11A, TNFRSF8, TNFRSF9, TNFSF13, TNFSF4, TNS2, TNXB, TOB1, TOB2, TP53, TP53I11, TP53INP1, TP73, TPD52, TPD52L2, TRAPPC14, TRIM71, TRNP1, TRPM4, TSC1, TSC2, TSC22D1,
TSHR, TSLIG3A, TSLIG3B, TSLP, TSPAN31, TSPO, TSPYL5, TTK, UFL1, UHRF1, ULK1, UMOD, USP17L2, UTP20, VDR, VEGFA, VEGFC, VHL, VIPR1, WARS1, WDR6, WNK2, WNT1, WNT2, WNT3A,
WNT9A, WT1, WWC1, WWC2, WWC3, WWTR1, XBP1, XRCC5, XRCC6, YAP1, ZBTB17, ZBTB49, ZBTB7C, ZFP36L1, ZNF16, ZNF268, ZNF503, ZNF609, ZNF703, ZNF777

Link: http://amigo.geneontology.org/amigo/term/GO:0042127
